Organism: Xenopus laevis
Source: Gene Ontology annotations
Aspect: biological process
Evidence codes: IEA electronic annotation; ISS sequence or structural similarity

Genes annotated directly (2):
- rnf138.S (ring finger protein 138 S homeolog): acts upstream of or within, ISS
- rad52.S (RAD52 homolog, DNA repair protein S homeolog): acts upstream of or within, IEA

GO term: DNA double-strand break processing involved in repair via single-strand annealing
The 5' to 3' exonucleolytic resection of the DNA at the site of the break to form a 3' single-strand DNA overhang that results in the repair of a double strand break via single-strand annealing.
Identifier: GO:0010792
Parent terms: is a DNA double-strand break processing; part of double-strand break repair via single-strand annealing
